epihyal
Danio rerio, ZFIN single-gene phenotypes, by affected structure or process

Endochondral bone that begins ossifying on the anterior surface of the posterior end of the ceratohyal cartilage near the site of articulation with the interhyal (5.8 mm). It joins the ceratohyal in a pad of persisting cartilage.

Identifier: ZFA:0000627
Synonyms: caudal ceratohyal; posterior ceratohyal
Parent terms: is a endochondral bone; part of ventral hyoid arch
Aspect: zebrafish anatomy

Genes whose perturbation gives this phenotype (1):
- trpm7 (transient receptor potential cation channel, subfamily M, member 7): (ossified) trpm7<j124e1/j124e1> ZDB-PUB-050413-15
